GO term: lymphocyte homeostasis
Species: Rattus norvegicus
Database: Gene Ontology annotations
Description: The process of regulating the proliferation and elimination of lymphocytes such that the total number of lymphocytes within a whole or part of an organism is stable over time in the absence of an outside stimulus.
Identifier: GO:0002260
Parent terms: is a leukocyte homeostasis
Child terms with annotated genes: B cell homeostasis (36); T cell homeostasis (42)
Aspect: biological process
Evidence codes: IBA biological aspect of ancestor; ISO sequence orthology; ISS sequence or structural similarity

Genes annotated directly (5):
- Ahr (aryl hydrocarbon receptor): involved in, ISO
- Pacs1 (phosphofurin acidic cluster sorting protein 1): involved in, ISS; ISO
- Tnfsf13 (TNF superfamily member 13): involved in, IBA
- Tnfsf13b (TNF superfamily member 13b): involved in, IBA
- Wdr37 (WD repeat domain 37): involved in, ISO

Genes annotated directly: acts upstream of or within, ISO (12):
- Bbip1 (BBSome interacting protein 1)
- Bbs4 (Bardet-Biedl syndrome 4)
- Bcl2 (BCL2, apoptosis regulator)
- Bcl2l11 (Bcl2-like 11)
- Foxn1 (forkhead box N1)
- Lat (linker for activation of T cells)
- Skil (SKI-like proto-oncogene)
- Slc40a1 (solute carrier family 40 member 1)
- Sos1 (SOS Ras/Rac guanine nucleotide exchange factor 1)
- Sos2 (SOS Ras/Rho guanine nucleotide exchange factor 2)
- Spns2 (SPNS lysolipid transporter 2, sphingosine-1-phosphate)
- Spta1 (spectrin, alpha, erythrocytic 1)

Further genes annotated to more specific terms (58):
- Abl1 (ABL proto-oncogene 1, non-receptor tyrosine kinase)
- Aim2 (absent in melanoma 2)
- Akt1 (AKT serine/threonine kinase 1)
- Bak1 (BCL2-antagonist/killer 1)
- Bax (BCL2 associated X, apoptosis regulator)
- Camlg (calcium modulating ligand)
- Casp3 (caspase 3)
- Ccnb2 (cyclin B2)
- Cd101 (CD101 molecule)
- Chst3 (carbohydrate sulfotransferase 3)
- Coro1a (coronin 1A)
- Dnaja3 (DnaJ heat shock protein family (Hsp40) member A3)
- Dock10 (dedicator of cytokinesis 10)
- Dock11 (dedicator of cytokinesis 11)
- Enpp1 (ectonucleotide pyrophosphatase/phosphodiesterase 1)
- Fadd (Fas associated via death domain)
- Fas (Fas cell surface death receptor)
- Foxp3 (forkhead box P3)
- Gapt (Grb2-binding adaptor protein, transmembrane)
- Gimap5 (GTPase, IMAP family member 5)
- Gpr15lg (G protein-coupled receptor 15 ligand)
- Gpr174 (G protein-coupled receptor 174)
- Hif1a (hypoxia inducible factor 1 subunit alpha)
- Ikbkb (inhibitor of nuclear factor kappa B kinase subunit beta)
- Ikbkg (inhibitor of nuclear factor kappa B kinase regulatory subunit gamma)
- Il2ra (interleukin 2 receptor subunit alpha)
- Jak3 (Janus kinase 3)
- Lgals2 (galectin 2)
- Lyn (LYN proto-oncogene, Src family tyrosine kinase)
- Mef2c (myocyte enhancer factor 2C)
- Nckap1l (NCK associated protein 1 like)
- P2rx7 (purinergic receptor P2X 7)
- Pik3cd (phosphatidylinositol-4,5-bisphosphate 3-kinase, catalytic subunit delta)
- Pirb (paired Ig-like receptor B)
- Pkn1 (protein kinase N1)
- Pmaip1 (phorbol-12-myristate-13-acetate-induced protein 1)
- Ppp2ca (protein phosphatase 2 catalytic subunit alpha)
- Ppp2r1a (protein phosphatase 2 scaffold subunit A alpha)
- Ppp2r3c (protein phosphatase 2, regulatory subunit B'', gamma)
- Ppp3cb (protein phosphatase 3 catalytic subunit beta)
- Rag1 (recombination activating 1)
- Rc3h1 (ring finger and CCCH-type domains 1)
- Rc3h2 (ring finger and CCCH-type domains 2)
- Ripk3 (receptor-interacting serine-threonine kinase 3)
- Rps6 (ribosomal protein S6)
- Sh2b2 (SH2B adaptor protein 2)
- Sit1 (signaling threshold regulating transmembrane adaptor 1)
- Siva1 (SIVA1, apoptosis-inducing factor)
- Slc39a3 (solute carrier family 39 member 3)
- Slc46a2 (solute carrier family 46, member 2)
- Stat5a (signal transducer and activator of transcription 5A)
- Stat5b (signal transducer and activator of transcription 5B)
- Tgfb1 (transforming growth factor, beta 1)
- Tnfaip3 (TNF alpha induced protein 3)
- Tnfrsf13b (TNF receptor superfamily member 13B)
- Tnfrsf13c (TNF receptor superfamily member 13C)
- Traf3ip2 (Traf3 interacting protein 2)
- Zc3h8 (zinc finger CCCH type containing 8)
